# proteasome core complex, beta-subunit complex

Organism: Xenopus tropicalis
Source: Gene Ontology annotations
Aspect: cellular component
Evidence codes: IBA biological aspect of ancestor; IEA electronic annotation

The proteasome core subcomplex that constitutes the two inner rings of the proteasome core complex. An example of this component is found in Mus musculus.

Genes annotated directly (3):
- psmb4 (proteasome subunit beta 4): part of, IEA
- psmb3 (proteasome subunit beta 3): part of, IEA
- psmb2 (proteasome subunit beta 2): part of, IBA

Identifier: GO:0019774
Parent terms: is a protein-containing complex; part of intracellular anatomical structure; part of proteasome core complex
